Organism: Canis lupus familiaris
Source: Gene Ontology annotations
Aspect: biological process
Evidence codes: IEA electronic annotation

Genes annotated directly (1):
- ZPR1 (ZPR1 zinc finger): involved in, IEA

GO term: pre-mRNA catabolic process
The chemical reactions and pathways resulting in the breakdown of the unspliced pre-mRNA (pre-messenger RNA).
Identifier: GO:1990261
Synonyms: pre-mRNA decay; unspliced RNA decay
Parent terms: is a RNA catabolic process
